Organism: Homo sapiens
Source: Enrichr library ClinVar 2025
Set type: genes associated with a disease
Resource: https://www.ncbi.nlm.nih.gov/clinvar/

Genes (24):
NPPA, SLC25A35, DSG2, PKP2, CACNA1C, KCNJ2, TANGO2, SCN1B, CAPN3, RYR2, KCNH2, MYH7, DSPP, JUP, ANK2, NOS1AP, ACADVL, KCNQ1, RANGRF, CASQ2, SCN3B, SCN5A, KCNJ8, SLC25A15

Gene list: CARDIAC ARRHYTHMIA
